UTP3
Homo sapiens, Enrichr library BioPlex 2017

Set type: proteins that physically interact with the named protein or belong to its complex
Resource: http://bioplex.hms.harvard.edu/

Genes (13):
- CDX1 (caudal type homeobox 1)
- FBL (fibrillarin rRNA 2'-O-methyltransferase)
- FGF3 (fibroblast growth factor 3)
- NOP53 (NOP53 ribosome biogenesis factor)
- PDGFB (platelet derived growth factor subunit B)
- RPL18 (ribosomal protein L18)
- RPL37A (ribosomal protein L37a)
- RPS2 (ribosomal protein S2)
- SYNCRIP (synaptotagmin binding cytoplasmic RNA interacting protein)
- TF (transferrin)
- TUBA3C (tubulin alpha 3c)
- WDR46 (WD repeat domain 46)
- ZNF2 (zinc finger protein 2)
